# focal hair loss

Organism: Mus musculus (genes given as human orthologs)
Source: Harmonizome dataset MPO Gene-Phenotype Associations
Set type: phenotype
Association: gene-phenotype associations from phenotyping studies of knockout mice
Measurement: association by various assays depending on phenotype

focal absence of hair in areas where hair is normally expected; in rodents, often appearing behind the ears and on the tail, resulting in visible patches of skin and uneven spots of hair growth on the body (Mammalian Phenotype Ontology, MP_0000418)

Genes (29):
- AARS1 (alanyl-tRNA synthetase 1)
- AIFM1 (apoptosis inducing factor mitochondria associated 1)
- ALX4 (ALX homeobox 4)
- BCL2A1 (BCL2 related protein A1)
- CASK (calcium/calmodulin dependent serine protein kinase)
- COL19A1 (collagen type XIX alpha 1 chain)
- COL1A1 (collagen type I alpha 1 chain)
- CTSV (cathepsin V)
- EDA (ectodysplasin A)
- EDAR (ectodysplasin A receptor)
- EDARADD (EDAR associated via death domain)
- ERCC2 (ERCC excision repair 2, TFIIH core complex helicase subunit)
- GATA3 (GATA binding protein 3)
- GRHL1 (grainyhead like transcription factor 1)
- HOXB8 (homeobox B8)
- HOXC13 (homeobox C13)
- KRT71 (keratin 71)
- MECP2 (methyl-CpG binding protein 2)
- MMP14 (matrix metallopeptidase 14)
- MYO6 (myosin VI)
- NDUFS4 (NADH:ubiquinone oxidoreductase subunit S4)
- NSDHL (NAD(P) dependent 3-beta-hydroxysteroid dehydrogenase NSDHL)
- OTC (ornithine transcarbamylase)
- PTCH1 (patched 1)
- PTPN6 (protein tyrosine phosphatase non-receptor type 6)
- TAL1 (TAL bHLH transcription factor 1, erythroid differentiation factor)
- TOM1L2 (target of myb1 like 2 membrane trafficking protein)
- TPP2 (tripeptidyl peptidase 2)
- VCP (valosin containing protein)

Link: http://www.informatics.jax.org/searches/Phat.cgi?id=MP:0000418
